GO term: regulation of pH
Species: Bos taurus
Database: Gene Ontology annotations
Description: Any process involved in the maintenance of an internal equilibrium of hydrogen ions, thereby modulating the internal pH, within an organism or cell.
Identifier: GO:0006885
Synonyms: hydrogen ion homeostasis
Parent terms: is a monoatomic cation homeostasis; is a biological regulation
Child terms with annotated genes: pH reduction (15); regulation of intracellular pH (52)
Aspect: biological process
Evidence codes: IEA electronic annotation; ISS sequence or structural similarity

Genes annotated directly (2):
- ATP6V1B1 (ATPase H+ transporting V1 subunit B1): involved in, ISS PMID:14585495
- SLC9A1 (solute carrier family 9 member A1): involved in, IEA; ISS

Genes annotated directly: involved in, IEA (11):
SLC9A9, SLC9A3, ATP6V0A4, SLC9A7, SLC9A6, LOC518911, SLC9A2, SLC9A5, SLC9A8, SLC9A4, PDK2

Further genes annotated to more specific terms (51):
- ADCY10 (adenylate cyclase 10)
- ATP1A4 (ATPase Na+/K+ transporting subunit alpha 4)
- ATP6AP1 (ATPase H+ transporting accessory protein 1)
- ATP6AP2 (ATPase H+ transporting accessory protein 2)
- ATP6V0A1 (ATPase H+ transporting V0 subunit a1)
- ATP6V0A2 (ATPase H+ transporting V0 subunit a2)
- ATP6V0B (ATPase H+ transporting V0 subunit b)
- ATP6V0C (ATPase H+ transporting V0 subunit c)
- ATP6V0D1 (ATPase H+ transporting V0 subunit d1)
- ATP6V0D2 (ATPase H+ transporting V0 subunit d2)
- ATP6V0E2 (ATPase H+ transporting V0 subunit e2)
- ATP6V1A (ATPase H+ transporting V1 subunit A)
- ATP6V1B2 (ATPase H+ transporting V1 subunit B2)
- ATP6V1C1 (ATPase H+ transporting V1 subunit C1)
- ATP6V1D (ATPase H+ transporting V1 subunit D)
- ATP6V1E1 (ATPase H+ transporting V1 subunit E1)
- ATP6V1F (ATPase H+ transporting V1 subunit F)
- ATP6V1G2 (ATPase H+ transporting V1 subunit G2)
- ATP6V1H (ATPase H+ transporting V1 subunit H)
- CA2 (carbonic anhydrase 2)
- CFTR (CF transmembrane conductance regulator)
- CHP1 (calcineurin like EF-hand protein 1)
- CLN3 (CLN3 lysosomal/endosomal transmembrane protein, battenin)
- CLN5 (CLN5 intracellular trafficking protein)
- GPHR (G protein-coupled receptor 89A)
- GPR39 (G protein-coupled receptor 39)
- GRN (granulin precursor)
- HVCN1 (hydrogen voltage gated channel 1)
- LACC1 (laccase domain containing 1)
- LAMP1 (lysosomal associated membrane protein 1)
- PPT1 (palmitoyl-protein thioesterase 1)
- RAB20 (RAB20, member RAS oncogene family)
- RAB38 (RAB38, member RAS oncogene family)
- RAB39A (RAB39A, member RAS oncogene family)
- RAB7A (RAB7A, member RAS oncogene family)
- RNASEK (ribonuclease K)
- SLC26A3 (solute carrier family 26 member 3)
- SLC4A10 (solute carrier family 4 member 10)
- SLC4A4 (solute carrier family 4 member 4)
- SLC4A5 (solute carrier family 4 member 5)
- SLC4A7 (solute carrier family 4 member 7)
- SLC4A8 (solute carrier family 4 member 8)
- SLC4A9 (solute carrier family 4 member 9)
- SLC7A11 (solute carrier family 7 member 11)
- SLC9C1 (solute carrier family 9 member C1)
- TM9SF4 (transmembrane 9 superfamily member 4)
- TMEM175 (transmembrane protein 175)
- TMEM87A (transmembrane protein 87A)
- TMEM9 (transmembrane protein 9)
- TPCN2 (two pore segment channel 2)
- VMA22 (vacuolar ATPase assembly factor VMA22)
